cholesterol biosynthetic process
Bos taurus, Gene Ontology annotations

The chemical reactions and pathways resulting in the formation of cholesterol, cholest-5-en-3 beta-ol, the principal sterol of vertebrates and the precursor of many steroids, including bile acids and steroid hormones.

Identifier: GO:0006695
Synonyms: cholesterol anabolism; cholesterol biosynthesis; cholesterol formation; cholesterol synthesis
Parent terms: is a cholesterol metabolic process; is a sterol biosynthetic process; is a secondary alcohol biosynthetic process
Aspect: biological process
Evidence codes: IBA biological aspect of ancestor; IDA direct assay; IEA electronic annotation

Genes annotated directly (8):
- DHCR7 (7-dehydrocholesterol reductase): involved in, IBA; IEA
- INSIG2 (insulin induced gene 2): involved in, IBA
- PMVK (phosphomevalonate kinase): involved in, IEA; IBA
- FDFT1 (farnesyl-diphosphate farnesyltransferase 1): involved in, IEA; IBA
- LSS (lanosterol synthase): involved in, IDA PMID:14678783; IBA; IEA
- TM7SF2 (transmembrane 7 superfamily member 2): involved in, IDA PMID:16784888; IEA; IBA
- MVK (mevalonate kinase): involved in, IBA
- INSIG1 (insulin induced gene 1): involved in, IEA; IBA

Genes annotated directly: involved in, IEA (9):
- ARV1 (ARV1 homolog, fatty acid homeostasis modulator)
- DHCR24 (24-dehydrocholesterol reductase)
- EBP (EBP cholestenol delta-isomerase)
- FDPS (farnesyl diphosphate synthase)
- G6PD (glucose-6-phosphate dehydrogenase)
- HMGCR (3-hydroxy-3-methylglutaryl-CoA reductase)
- LBR (lamin B receptor)
- MVD (mevalonate diphosphate decarboxylase)
- NSDHL (NAD(P) dependent steroid dehydrogenase-like)
